Therapeutic Target Database, clinical trial target

Drugs by highest clinical status
Phase 2: STX-100 (antagonist); PLN-74809
Preclinical: CWHM-12

Function: It is expressed exclusively on subsets of epithelial cells, especially during development, after injury or inflammation, or on many carcinomas.
Class: Integrin
Synonyms: alpha(V)beta(6) integrin; Alpha V beta 6 integrin
Gene: ITGAV-ITGB6
Target: Integrin alpha-V/beta-6 (ITGAV/B6)
